GO term: mitochondrial small ribosomal subunit
Species: Candida albicans SC5314
Database: Gene Ontology annotations
Description: The smaller of the two subunits of a mitochondrial ribosome.
Identifier: GO:0005763
Synonyms: mitochondrial ribosomal small subunit complex; mitochondrial ribosomal SSU complex
Parent terms: is a organellar small ribosomal subunit; is a mitochondrial protein-containing complex; part of mitochondrial ribosome
Aspect: cellular component
Evidence codes: IBA biological aspect of ancestor; ISO sequence orthology; ISS sequence or structural similarity

Genes annotated directly (2):
- MRPS9 (mitochondrial 37S ribosomal protein uS9m): part of, ISS PMID:10029992; IBA
- RRNS: part of, ISO PMID:15449175

Genes annotated directly: part of, IBA (17):
CAALFM_C103280WA, CAALFM_C104370CA, CAALFM_C110470WA, CAALFM_C204790CA, CAALFM_C205300CA, CAALFM_C503290CA, CAALFM_C505250CA, CAALFM_C601980CA, CAALFM_C602370CA, CAALFM_C603730CA, CAALFM_C701020CA, CAALFM_CR04140WA, CAALFM_CR07760WA, MRP17, MRP2, MRP21, RSM22
